GO term: glycolipid transfer activity
Species: Pseudomonas aeruginosa PAO1
Database: Gene Ontology annotations
Description: Removes a glycolipid from a membrane or a monolayer lipid particle, transports it through the aqueous phase while protected in a hydrophobic pocket, and brings it to an acceptor membrane or lipid particle. A glycolipid is a compound usually containing 1-4 linked monosaccharide residues joined by a glycosyl linkage to a lipid.
Identifier: GO:0017089
Synonyms: glycolipid carrier activity
Parent terms: is a lipid transfer activity
Aspect: molecular function
Evidence codes: IBA biological aspect of ancestor

Genes annotated directly (2):
- PA4459 (hypothetical protein): enables, IBA
- PA4460 (hypothetical protein): enables, IBA
